Gene list: Posterior column ataxia
Species: Homo sapiens
Database: Enrichr library Rare Diseases AutoRIF Gene Lists
Set type: genes associated with a disease
Resource: https://amp.pharm.mssm.edu/geneshot/

Genes (11):
CRP, OPTC, PRKN, FLVCR2, EPYC, FLVCR1, UBC, RPE, OGN, HRG, SLC48A1
